20068086-ST1-1
Homo sapiens, Harmonizome dataset GeneSigDB Published Gene Signatures

Study: PMID:20068086
Link: http://genesigdb.org/genesigdb/signaturedetail.jsp?signatureId=20068086-ST1-1
Set type: PubMedID
Association: gene-PubMedID associations by PubMedID of publication reporting gene signature
Measurement: association by data aggregation

Genes (25):
AMFR, BBS4, BECN1, BTG3, CA12, CEP43, CTNND2, E2F3, ERBB4, FAM234B, GAMT, GFRA1, IGFBP4, KDM4B, MAPT, MDM2, MED13L, MELK, METRN, NKAIN1, RAMP1, RRM2, SCUBE2, THNSL2, ZNF552
